Gene list: regulation of heme biosynthetic process
Species: Homo sapiens
Database: Harmonizome dataset GO Biological Process Annotations 2025
Link: http://amigo.geneontology.org/amigo/term/GO:0070453
Set type: biological process
Association: gene-biological process associations from curated gene annotations
Measurement: association by literature curation

Genes (7):
SLC6A9, TMEM14B, TMEM14C, ABCB7, TMEM14A, ABCB10, SRRD
